# Ambiguous Genitalia, Female

Organism: Homo sapiens
Source: Harmonizome dataset DisGeNET Gene-Disease Associations
Set type: disease
Association: gene-disease associations curated from genetic association studies
Measurement: genetic association by data aggregation from genome-wide association and other genetic association studies

Ambiguous genitalia in an individual with XX genetic gender. (Human Phenotype Ontology, HP_0000061)

Genes (10):
- CYP19A1 (cytochrome P450 family 19 subfamily A member 1)
- WT1 (WT1 transcription factor)
- TBX15 (T-box transcription factor 15)
- TNXB (tenascin XB)
- POR (cytochrome p450 oxidoreductase)
- SRY (sex determining region Y)
- HSD3B2 (hydroxy-delta-5-steroid dehydrogenase, 3 beta- and steroid delta-isomerase 2)
- MKS1 (MKS transition zone complex subunit 1)
- DHCR24 (24-dehydrocholesterol reductase)
- CYP11B1 (cytochrome P450 family 11 subfamily B member 1)

Link: https://www.disgenet.org/browser/0/1/0/C4025891
